# immunoglobulin heavy chain V-D-J recombination

Organism: Sus scrofa
Source: Gene Ontology annotations
Aspect: biological process
Evidence codes: IEA electronic annotation

The process in which immunoglobulin heavy chain V, D, and J gene segments are recombined within a single locus utilizing the conserved heptamer and nonomer recombination signal sequences (RSS).

Genes annotated directly (2):
- SMC2 (structural maintenance of chromosomes 2): involved in, IEA
- SMC4 (structural maintenance of chromosomes 4): involved in, IEA

Identifier: GO:0071707
Synonyms: immunoglobulin V-D-J joining
Parent terms: is a immunoglobulin V(D)J recombination
